Organism: Schizosaccharomyces pombe
Source: Gene Ontology annotations
Aspect: molecular function
Evidence codes: IEA electronic annotation; ISS sequence or structural similarity

Genes annotated directly (1):
- ifs1 (Maf-like protein Ifs1): enables, ISS; IEA

GO term: dTTP diphosphatase activity
Catalysis of the reaction: dTTP + H2O = dTMP + H+ + diphosphate.
Identifier: GO:0036218
Synonyms: dTTP pyrophosphatase activity
Parent terms: is a nucleoside triphosphate diphosphatase activity
